Organism: Sus scrofa
Source: Gene Ontology annotations
Aspect: molecular function
Evidence codes: IBA biological aspect of ancestor; IEA electronic annotation

Genes annotated directly (2):
- ALOX15 (arachidonate 15-lipoxygenase): enables, IEA
- ALOXE3 (arachidonate lipoxygenase 3): enables, IBA; IEA

GO term: hydroperoxy icosatetraenoate isomerase activity
A hydroperoxy icosatetraenoate = a hydroxy epoxy icosatrienoate.
Identifier: GO:0106255
Parent terms: is a intramolecular hydroxytransferase activity
